# PSMB2

Organism: Homo sapiens
Source: Enrichr library BioPlex 2017
Set type: proteins that physically interact with the named protein or belong to its complex
Resource: http://bioplex.hms.harvard.edu/

Genes (24):
PSMG2, PSMA1, PSMB5, PSMD11, PSMB9, PSME2, PSMA3, PSME4, PSMB1, PSMB3, PSMB6, PSMF1, PSMA6, PSMB4, PSMA2, PSMB7, FBXO7, AKIRIN2, PSMA7, PSME1, POMP, PSMA4, PSMA5, PSMG1
